microRNA set: TMEM132B
Species: Homo sapiens
Database: miEAA, NPInter mature

microRNAs (26):
hsa-miR-103a-2-5p, hsa-miR-105-3p, hsa-miR-1246, hsa-miR-1299, hsa-miR-148b-3p, hsa-miR-149-3p, hsa-miR-1914-3p, hsa-miR-3134, hsa-miR-3140-3p, hsa-miR-3149, hsa-miR-3167, hsa-miR-335-3p, hsa-miR-33a-3p, hsa-miR-374b-3p, hsa-miR-377-3p, hsa-miR-4277, hsa-miR-4297, hsa-miR-432-3p, hsa-miR-433-3p, hsa-miR-526b-3p, hsa-miR-541-3p, hsa-miR-584-5p, hsa-miR-613, hsa-miR-616-3p, hsa-miR-659-3p,
hsa-miR-876-3p
